Compounds and their targets, Probes & Drugs
Organism: Homo sapiens

PD224823: EGFR (covalent; biochemical pActivity 6.34)
PD135339: EGFR (covalent; biochemical pActivity 6.34; cellular pActivity 5.11)
PD137180: EGFR (covalent; biochemical pActivity 6.36)
PD136106: EGFR (covalent; biochemical pActivity 6.38)
PD137551: EGFR (covalent; biochemical pActivity 6.38)
PD135729: EGFR (covalent; biochemical pActivity 6.39); ERBB2 (covalent; biochemical pActivity 6.46)
PD138763: EGFR (covalent; biochemical pActivity 6.3; cellular pActivity 6.3)
PD083023: EGFR (covalent; biochemical pActivity 6.3; cellular pActivity 6.3); SRC (covalent; biochemical pActivity 7.77)
PD136117: EGFR (covalent; biochemical pActivity 6.4)
PD136996: EGFR (covalent; biochemical pActivity 6.41; cellular pActivity 5.85)
PD138477: EGFR (covalent; biochemical pActivity 6.41; cellular pActivity 6.41)
PD139301: EGFR (covalent; biochemical pActivity 6.41; cellular pActivity 6.41)
PD139300: EGFR (covalent; biochemical pActivity 6.42; cellular pActivity 6.42)
PD136003: EGFR (covalent; biochemical pActivity 6.44); ERBB2 (covalent; biochemical pActivity 5.88)
PD136855: EGFR (covalent; biochemical pActivity 6.45)
PD168179: EGFR (covalent; biochemical pActivity 6.46); RPS6KA3 (covalent; biochemical pActivity 8.3; cellular pActivity 8.3)
PD137595: EGFR (covalent; biochemical pActivity 6.46; cellular pActivity 6.41)
PD139019: EGFR (covalent; biochemical pActivity 6.47); ERBB2 (biochemical pActivity 8.86); KCNH2 (covalent)
PD136030: EGFR (covalent; biochemical pActivity 6.47); ERBB2 (covalent; biochemical pActivity 6.64)
PD135863: EGFR (covalent; biochemical pActivity 6.48); ERBB2 (covalent; biochemical pActivity 6.42)
PD137193: EGFR (covalent; biochemical pActivity 6.48; cellular pActivity 6.15)
PD138801: EGFR (covalent; biochemical pActivity 6.48; cellular pActivity 6.18)
PD138568: EGFR (covalent; biochemical pActivity 6.48; cellular pActivity 7.84)
PD168210: EGFR (covalent; biochemical pActivity 6.49); ERBB2 (cellular pActivity 6.49)
PD136026: EGFR (covalent; biochemical pActivity 6.49); ERBB2 (covalent; biochemical pActivity 6.22)
PD138797: EGFR (covalent; biochemical pActivity 6.4; cellular pActivity 6.14)
PD138756: EGFR (covalent; biochemical pActivity 6.4; cellular pActivity 6.4)
PD137286: EGFR (covalent; biochemical pActivity 6.51; cellular pActivity 5.78)
PD235257: EGFR (covalent; biochemical pActivity 6.51; cellular pActivity 6.51)
PD137602: EGFR (covalent; biochemical pActivity 6.54; cellular pActivity 6.27)
PD139299: EGFR (covalent; biochemical pActivity 6.54; cellular pActivity 6.54)
PD136740: EGFR (covalent; biochemical pActivity 6.55); ERBB2 (covalent; biochemical pActivity 7.03)
PD136013: EGFR (covalent; biochemical pActivity 6.55); ERBB2 (covalent; biochemical pActivity 7.24)
PD235244: EGFR (covalent; biochemical pActivity 6.55; cellular pActivity 6.55)
PD137608: EGFR (covalent; biochemical pActivity 6.56)
PD136027: EGFR (covalent; biochemical pActivity 6.56); ERBB2 (covalent; biochemical pActivity 6.88)
PD137466: EGFR (covalent; biochemical pActivity 6.57)
PD137604: EGFR (covalent; biochemical pActivity 6.57)
PD139295: EGFR (covalent; biochemical pActivity 6.57; cellular pActivity 6.57)
PD137594: EGFR (covalent; biochemical pActivity 6.58)
